Structure: 8-cell stage embryo
Species: Mus musculus
Database: Alliance of Genome Resources curated wild-type expression
Identifier: EMAPA:31865
Parent terms: is a 4-8 cell stage embryo; part of 8-cell stage conceptus
Aspect: anatomical structure

Genes expressed here (300):
- 9430015G10Rik: (TS03, knock-in reporter) PMID:26142281
- Abcb1b: (TS03, immunohistochemistry) PMID:7903262
- Ace2 (angiotensin converting enzyme 2): (TS03, immunohistochemistry) PMID:36611813
- Actb: (TS03, immunohistochemistry) PMID:21778137
- Actg1: (TS03, immunohistochemistry) PMID:21778137; (TS03, RNA in situ) PMID:11260268
- Agbl1: (TS03, RT-PCR) PMID:29593216
- Agbl2: (TS03, RT-PCR) PMID:29593216
- Agbl3 (ATP/GTP binding protein-like 3): (TS03, RT-PCR) PMID:29593216
- Agbl4 (ATP/GTP binding protein-like 4): (TS03, RT-PCR) PMID:29593216
- Agbl5: (TS03, RT-PCR) PMID:29593216
- Agtpbp1: (TS03, RT-PCR) PMID:29593216
- Akt1: (TS03, immunohistochemistry) PMID:31190160
- Aplf: (TS03, RT-PCR) PMID:33277378
- Aqp3: (TS03, immunohistochemistry) PMID:12679107
- Aqp8: (TS03, immunohistochemistry) PMID:12679107
- Aqp9: (TS03, immunohistochemistry) PMID:12679107
- Arid1a: (TS03, immunohistochemistry) PMID:21647563
- Arid1b: (TS03, immunohistochemistry) PMID:21647563
- Atf1: (TS03, RT-PCR) PMID:19776387; (TS03, immunohistochemistry) PMID:19776387
- Atm: (TS03, immunohistochemistry) PMID:21593482
- Atp1a1: (TS03, immunohistochemistry) PMID:10837135
- Atr: (TS03, immunohistochemistry) PMID:21593482
- B2m: (TS03, immunohistochemistry) PMID:9764360
- Bap1: (TS03, western) PMID:41851118
- Bcl2: (TS03, immunohistochemistry) PMID:21248291
- Bcl2l10: (TS03, immunohistochemistry) PMID:36341977
- Bend3: (TS03, immunohistochemistry) PMID:35974030
- Bmp2: (TS03, immunohistochemistry) PMID:33614644
- Brd2: (TS03, immunohistochemistry) PMID:35264162
- Brd4: (TS03, immunohistochemistry) PMID:25146928; (TS03, immunohistochemistry) PMID:35264162
- Bzw1: (TS03, immunohistochemistry) PMID:36333315
- Camk2d: (TS03, RT-PCR) PMID:19776387
- Cbx5: (TS03, RT-PCR) PMID:22622086; (TS03, immunohistochemistry) PMID:22622086
- Ccm2: (TS03, immunohistochemistry) PMID:17214902
- Ccna2: (TS03, immunohistochemistry) PMID:10864467
- Ccnt1: (TS03, immunohistochemistry) PMID:21639898
- Cct6a: (TS03, RT-PCR) PMID:21731673
- Cd2ap: (TS03, knock-in reporter) PMID:26142281
- Cdca8: (TS03, RT-PCR) PMID:18311593
- Cdh1: (TS03, immunohistochemistry) PMID:18423437; (TS03, immunohistochemistry) PMID:15977177
- Cdk11b: (TS03, knock-in reporter) PMID:26142281
- Cdk9: (TS03, immunohistochemistry) PMID:21639898
- Cdx2: (TS03, immunohistochemistry) PMID:17913785; (TS03, immunohistochemistry) PMID:19289085; 2 more
- Cers6: (TS03, knock-in reporter) PMID:26142281
- Cfl1: (TS03, immunohistochemistry) PMID:19751773
- Cgn: (TS03, immunohistochemistry) PMID:8325238
- Chd1: (TS03, immunohistochemistry) PMID:26092847
- Cltc: (TS03, immunohistochemistry) PMID:17005174
- Cops8: (TS03, immunohistochemistry) PMID:15237213
- Cpsf6: (TS03, immunohistochemistry) PMID:36563685; (TS03, RT-PCR) PMID:36563685
- Cpsf7: (TS03, RT-PCR) PMID:36563685; (TS03, immunohistochemistry) PMID:36563685
- Crabp2: (TS03, immunohistochemistry) PMID:34045724
- Crb3 (crumbs family member 3): (TS03, immunohistochemistry) PMID:29155075
- Crebbp (CREB binding protein): (TS03, RT-PCR) PMID:41811946
- Crebrf: (TS03, immunohistochemistry) PMID:23400243
- Crebzf: (TS03, RT-PCR) PMID:24325733; (TS03, immunohistochemistry) PMID:24325733
- Ctcf: (TS03, immunohistochemistry) PMID:40804526
- Ctnna1: (TS03, knock-in reporter) PMID:26142281
- Ctnnb1: (TS03, immunohistochemistry) PMID:15366019
- Ctnnd1: (TS03, RT-PCR) PMID:17005174
- Cxadr: (TS03, immunohistochemistry) PMID:27226313
- Cyp51: (TS03, immunohistochemistry) PMID:19007561
- Dab2: (TS03, RT-PCR) PMID:18083160
- Dazl: (TS03, immunohistochemistry) PMID:17761180
- Dcaf10: (TS03, RT-PCR) PMID:30111536
- Dcaf13: (TS03, RT-PCR) PMID:30111536; (TS03, western) PMID:30111536; 1 more
- Ddb1: (TS03, western) PMID:30111536
- Ddx1: (TS03, immunohistochemistry) PMID:35778392
- Dicer1: (TS03, RT-PCR) PMID:24209619
- Dkk1: (TS03, immunohistochemistry) PMID:18068158
- Dnmt1: (TS03, immunohistochemistry) PMID:18221528; (TS03, immunohistochemistry) PMID:29027601; 2 more
- Dnmt3a (DNA methyltransferase 3A): (TS03, immunohistochemistry) PMID:15634679; (TS03, immunohistochemistry) PMID:29027601
- Dnmt3b: (TS03, immunohistochemistry) PMID:29027601; (TS03, immunohistochemistry) PMID:15634679
- Dppa2: (TS03, immunohistochemistry) PMID:16990585; (TS03, immunohistochemistry) PMID:34878123
- Dppa3: (TS03, immunohistochemistry) PMID:11900980
- Dppa4: (TS03, immunohistochemistry) PMID:34878123
- Dppa5a: (TS03, RNA in situ) PMID:16872451; (TS03, immunohistochemistry) PMID:16166252
- Dvl1 (dishevelled segment polarity protein 1): (TS03, immunohistochemistry) PMID:17005174; (TS03, western) PMID:17005174
- Dvl2 (dishevelled segment polarity protein 2): (TS03, western) PMID:17005174; (TS03, immunohistochemistry) PMID:17005174
- Dvl3: (TS03, immunohistochemistry) PMID:17005174; (TS03, western) PMID:17005174
- Eif1a (eukaryotic translation initiation factor 1A): (TS03, immunohistochemistry) PMID:34405343
- Eif4e: (TS03, immunohistochemistry) PMID:34013332; (TS03, western) PMID:34013332
- Elavl1: (TS03, immunohistochemistry) PMID:15237213
- Elavl2: (TS03, immunohistochemistry) PMID:15237213
- Ell3: (TS03, immunohistochemistry) PMID:37591949
- Eomes: (TS03, immunohistochemistry) PMID:15880683
- Ep300 (E1A binding protein p300): (TS03, RT-PCR) PMID:41811946; (TS03, immunohistochemistry) PMID:39080296
- Eras: (TS03, RT-PCR) PMID:26269429
- Exosc1: (TS03, immunohistochemistry) PMID:37940010
- Ezh2 (enhancer of zeste 2 polycomb repressive complex 2 subunit): (TS03, immunohistochemistry) PMID:35974030
- Ezr: (TS03, immunohistochemistry) PMID:28362853
- F11r: (TS03, RT-PCR) PMID:21731673
- Faf1: (TS03, immunohistochemistry) PMID:28630100
- Fbl: (TS03, immunohistochemistry) PMID:16855206; (TS03, immunohistochemistry) PMID:7772340
- Fn1: (TS03, immunohistochemistry) PMID:23021200
- Fos: (TS03, immunohistochemistry) PMID:21248291
- Foxg1: (TS03, immunohistochemistry) PMID:37536505
- Foxh1: (TS03, immunohistochemistry) PMID:27432806
- Foxo1: (TS03, immunohistochemistry) PMID:25929834
- Foxo3: (TS03, immunohistochemistry) PMID:25929834
- Foxo4: (TS03, immunohistochemistry) PMID:25929834
- Fut4: (TS03, immunohistochemistry) PMID:281705
- Fxyd2: (TS03, immunohistochemistry) PMID:9396759
- Gata2: (TS03, immunohistochemistry) PMID:28232602
- Gata6: (TS03, immunohistochemistry) PMID:18725515
- Gja1: (TS03, immunohistochemistry) PMID:10694746; (TS03, western) PMID:10694746
- Gm45011 (predicted gene 45011): (TS03, RNA in situ) PMID:30550787
- Gmnn: (TS03, immunohistochemistry) PMID:16847348
- Gtf2ird1: (TS03, immunohistochemistry) PMID:12971990
- Gzmg: (TS03, RNA in situ) PMID:20704734
- H1f0: (TS03, immunohistochemistry) PMID:9499577
- H2-D1 (histocompatibility 2, D region locus 1): (TS03, immunohistochemistry) PMID:9764360
- H2ac1: (TS03, RT-PCR) PMID:24506885; (TS03, immunohistochemistry) PMID:24506885
- H2az1: (TS03, RT-PCR) PMID:19703589; (TS03, RT-PCR) PMID:28663368
- H2az2: (TS03, RT-PCR) PMID:21731673
- H2bc1: (TS03, RT-PCR) PMID:24506885; (TS03, immunohistochemistry) PMID:24506885
- Hdac1: (TS03, RT-PCR) PMID:18501342; (TS03, immunohistochemistry) PMID:12032080; 2 more
- Hdac2: (TS03, immunohistochemistry) PMID:18501342; (TS03, RT-PCR) PMID:18501342; 1 more
- Hdac3 (histone deacetylase 3): (TS03, immunohistochemistry) PMID:18501342; (TS03, western) PMID:18501342; 1 more
- Hinfp: (TS03, knock-in reporter) PMID:27609454
- Hjurp: (TS03, knock-in reporter) PMID:26142281
- Hmcn1: (TS03, immunohistochemistry) PMID:34504132
- Hmgb1: (TS03, immunohistochemistry) PMID:9767109
- Hspa9: (TS03, immunohistochemistry) PMID:7577442
- Igf2: (TS03, RNA in situ) PMID:11260268
- Igf2bp2 (insulin-like growth factor 2 mRNA binding protein 2): (TS03, immunohistochemistry) PMID:31406667
- Igf2r: (TS03, knock-in reporter) PMID:9076684
- Igfbp2: (TS03, RT-PCR) PMID:9093203
- Igfbp3: (TS03, RT-PCR) PMID:9093203
- Igfbp4: (TS03, RT-PCR) PMID:9093203
- Itpkc: (TS03, knock-in reporter) PMID:26142281
- Iws1 (IWS1, SUPT6 interacting protein): (TS03, immunohistochemistry) PMID:30846735; (TS03, RNA in situ) PMID:30846735
- Kansl3: (TS03, RT-PCR) PMID:38769918
- Kcnh2 (potassium voltage-gated channel, subfamily H (eag-related), member 2): (TS03, immunohistochemistry) PMID:14668215
- Kcnn3: (TS03, immunohistochemistry) PMID:22416006
- Khdc1a: (TS03, immunohistochemistry) PMID:20668163
- Khdc1b: (TS03, immunohistochemistry) PMID:20668163
- Khdrbs1 (KH domain containing, RNA binding, signal transduction associated 1): (TS03, immunohistochemistry) PMID:18321792
- Klf17 (Kruppel-like transcription factor 17): (TS03, RT-PCR) PMID:21731673
- Kremen1: (TS03, immunohistochemistry) PMID:18068158
- Krt8 (keratin 8): (TS03, immunohistochemistry) PMID:18067887
- L3mbtl1: (TS03, immunohistochemistry) PMID:27081692
- L3mbtl2: (TS03, immunohistochemistry) PMID:27081692
- Lep: (TS03, immunohistochemistry) PMID:9464852
- Lin28a: (TS03, immunohistochemistry) PMID:23172912
- Lrp2: (TS03, RT-PCR) PMID:18083160
- Lrpap1: (TS03, RT-PCR) PMID:18083160
- Lsm14b: (TS03, RT-PCR) PMID:37889087
- Ltf: (TS03, immunohistochemistry) PMID:10098524
- Map2k3: (TS03, immunohistochemistry) PMID:17214902
- Map2k4: (TS03, immunohistochemistry) PMID:17214902
- Map2k6: (TS03, immunohistochemistry) PMID:17214902
- Map3k3: (TS03, immunohistochemistry) PMID:17214902
- Mapk1 (mitogen-activated protein kinase 1): (TS03, western) PMID:30111536; (TS03, immunohistochemistry) PMID:23123966
- Mapk3: (TS03, western) PMID:30111536; (TS03, immunohistochemistry) PMID:23123966
- Mbd3: (TS03, immunohistochemistry) PMID:17708683
- Meg3: (TS03, RNA in situ) PMID:9626496
- Mir203 (microRNA 203): (TS03, RT-PCR) PMID:41811946
- Mnat1: (TS03, immunohistochemistry) PMID:11387217
- Mpdz: (TS03, immunohistochemistry) PMID:29155075
- Mta1: (TS03, immunohistochemistry) PMID:20720167
- Mta2: (TS03, immunohistochemistry) PMID:20720167
- Mta3: (TS03, immunohistochemistry) PMID:20720167
- Mtor: (TS03, immunohistochemistry) PMID:34013332
- Myh9 (myosin, heavy polypeptide 9, non-muscle): (TS03, immunohistochemistry) PMID:33871354
- Nanog: (TS03, immunohistochemistry) PMID:18725515; (TS03, RT-PCR) PMID:30111536
- Nanos1 (nanos C2HC-type zinc finger 1): (TS03, knock-in reporter) PMID:12834871
- Nelfa: (TS03, immunohistochemistry) PMID:36577375
- Nelfb: (TS03, immunohistochemistry) PMID:36577375
- Nelfcd: (TS03, immunohistochemistry) PMID:36577375
- Nelfe: (TS03, immunohistochemistry) PMID:36577375
- Nipbl: (TS03, immunohistochemistry) PMID:40804526
- Nlrp2: (TS03, immunohistochemistry) PMID:28630100
- Nlrp9b: (TS03, immunohistochemistry) PMID:26411641
- Noc4l: (TS03, immunohistochemistry) PMID:28012024
- Nop2: (TS03, immunohistochemistry) PMID:26632338
- Npm1: (TS03, immunohistochemistry) PMID:23172912; (TS03, immunohistochemistry) PMID:30111536; 1 more
- Npm2: (TS03, immunohistochemistry) PMID:12714744
- Nr6a1: (TS03, immunohistochemistry) PMID:12493724
- Nucleolin: (TS03, immunohistochemistry) PMID:7772340
- Nudt21: (TS03, RT-PCR) PMID:36563685; (TS03, immunohistochemistry) PMID:36563685
- Nup85: (TS03, knock-in reporter) PMID:26142281
- Obox1 (oocyte specific homeobox 1): (TS03, immunohistochemistry) PMID:37459895
- Obox2 (oocyte specific homeobox 2): (TS03, immunohistochemistry) PMID:37459895
- Obox3: (TS03, immunohistochemistry) PMID:37459895
- Obox5: (TS03, immunohistochemistry) PMID:37459895
- Obox6: (TS03, immunohistochemistry) PMID:37459895
- Oog1: (TS03, RT-PCR) PMID:16580637; (TS03, immunohistochemistry) PMID:12890732
- Oprd1: (TS03, immunohistochemistry) PMID:24855103
- Oprk1: (TS03, immunohistochemistry) PMID:24855103
- Oprm1: (TS03, immunohistochemistry) PMID:24855103
- Padi1: (TS03, immunohistochemistry) PMID:27929094
- Padi2: (TS03, immunohistochemistry) PMID:27929094
- Padi3: (TS03, immunohistochemistry) PMID:27929094
- Padi4: (TS03, immunohistochemistry) PMID:27929094
- Pals1: (TS03, immunohistochemistry) PMID:29155075
- Patj: (TS03, immunohistochemistry) PMID:29155075
- Pdcd11: (TS03, knock-in reporter) PMID:26142281
- Pkmyt1: (TS03, RT-PCR) PMID:21454751
- Platr4 (pluripotency associated transcript 4): (TS03, RT-PCR) PMID:36347239
- Plekhg3: (TS03, knock-in reporter) PMID:26142281
- Pold2: (TS03, immunohistochemistry) PMID:36528861
- Polg: (TS03, knock-in reporter) PMID:26142281
- Pou5f1: (TS03, RT-PCR) PMID:18096721; (TS03, RT-PCR) PMID:19703589; 9 more
- Ppia: (TS03, RT-PCR) PMID:28663368
- Ppm1b: (TS03, immunohistochemistry) PMID:17499977
- Prkca: (TS03, immunohistochemistry) PMID:10882525
- Prkcd: (TS03, immunohistochemistry) PMID:10882525
- Prkcg (protein kinase C, gamma): (TS03, immunohistochemistry) PMID:10882525
- Prkci: (TS03, immunohistochemistry) PMID:10882525
- Prkcz: (TS03, immunohistochemistry) PMID:10882525; (TS03, immunohistochemistry) PMID:18067887
- Prmt5 (protein arginine N-methyltransferase 5): (TS03, immunohistochemistry) PMID:21159818
- Psmc4: (TS03, immunohistochemistry) PMID:15237213
- Ptgis: (TS03, immunohistochemistry) PMID:17328923
- Ptgs1: (TS03, immunohistochemistry) PMID:17328923
- Ptgs2: (TS03, immunohistochemistry) PMID:17328923
- Ptk2b: (TS03, immunohistochemistry) PMID:27086609
- Qa2: (TS03, immunohistochemistry) PMID:9764360
- Rab13: (TS03, immunohistochemistry) PMID:11025210
- Rad21: (TS03, immunohistochemistry) PMID:40804526
- Ralgds (ral guanine nucleotide dissociation stimulator): (TS03, RT-PCR) PMID:16580637; (TS03, immunohistochemistry) PMID:16580637
- Rbbp4: (TS03, immunohistochemistry) PMID:25788661; (TS03, immunohistochemistry) PMID:32285100
- Rbbp7 (retinoblastoma binding protein 7, chromatin remodeling factor): (TS03, immunohistochemistry) PMID:24317350
- Rbfox2: (TS03, knock-in reporter) PMID:26142281
- Rif1: (TS03, immunohistochemistry) PMID:15042697
- Rnf2: (TS03, immunohistochemistry) PMID:35640597
- Rpl4: (TS03, RT-PCR) PMID:21731673
- Rprd2 (regulation of nuclear pre-mRNA domain containing 2): (TS03, knock-in reporter) PMID:26142281
- Rtcb (RNA 2',3'-cyclic phosphate and 5'-OH ligase): (TS03, RT-PCR) PMID:36178098
- Rybp: (TS03, immunohistochemistry) PMID:27081692
- Sarnp: (TS03, knock-in reporter) PMID:26142281
- Senp2: (TS03, knock-in reporter) PMID:26142281
- Setd2 (SET domain containing 2): (TS03, immunohistochemistry) PMID:30846735
- Shc1: (TS03, immunohistochemistry) PMID:27385725
- Siah1a: (TS03, immunohistochemistry) PMID:22132158
- Sin3a: (TS03, western) PMID:26353893; (TS03, RT-PCR) PMID:26353893; 2 more
- Slc6a19 (solute carrier family 6 (neurotransmitter transporter), member 19): (TS03, immunohistochemistry) PMID:36611813
- Slc6a4: (TS03, RT-PCR) PMID:15858217
- Slc9a3: (TS03, immunohistochemistry) PMID:9590530
- Smc3: (TS03, immunohistochemistry) PMID:40804526
- Smchd1: (TS03, knock-in reporter) PMID:33186096
- Smn1: (TS03, immunohistochemistry) PMID:35848514
- Smyd3: (TS03, immunohistochemistry) PMID:25918436
- Snai1: (TS03, immunohistochemistry) PMID:20046880; (TS03, immunohistochemistry) PMID:25092544
- Snai2: (TS03, immunohistochemistry) PMID:20046880; (TS03, immunohistochemistry) PMID:25092544
- Snrpb2: (TS03, RT-PCR) PMID:21731673
- Sox2: (TS03, immunohistochemistry) PMID:21543769
- Spag1: (TS03, immunohistochemistry) PMID:27053660
- Src: (TS03, immunohistochemistry) PMID:21901128
- Stat3: (TS03, immunohistochemistry) PMID:9464852
- Stx2 (syntaxin 2): (TS03, RNA in situ) PMID:15685636
- Supt5: (TS03, immunohistochemistry) PMID:36577375
- Supt6: (TS03, immunohistochemistry) PMID:30846735; (TS03, RNA in situ) PMID:30846735; 1 more
- Surf6: (TS03, immunohistochemistry) PMID:16855206
- Tap1: (TS03, immunohistochemistry) PMID:9764360
- Tcf7l1: (TS03, immunohistochemistry) PMID:18467660
- Tet1: (TS03, knock-in reporter) PMID:28504700
- Tex19.1: (TS03, RT-PCR) PMID:18096721; (TS03, immunohistochemistry) PMID:18096721
- Tfap2c: (TS03, immunohistochemistry) PMID:20404091
- Tgfb1: (TS03, immunohistochemistry) PMID:1577201; (TS03, RT-PCR) PMID:11675471
- Tgfb2 (transforming growth factor, beta 2): (TS03, immunohistochemistry) PMID:1577201
- Tgfb3: (TS03, immunohistochemistry) PMID:1577201
- Tgfbr1: (TS03, RT-PCR) PMID:11675471
- Tinagl1: (TS03, immunohistochemistry) PMID:23021200
- Tjp1: (TS03, immunohistochemistry) PMID:18423437
- Tjp2: (TS03, immunohistochemistry) PMID:21601268; (TS03, immunohistochemistry) PMID:18817772
- Tmem184a: (TS03, immunohistochemistry) PMID:18321981
- Tmem50b: (TS03, knock-in reporter) PMID:26142281
- Tnks: (TS03, RT-PCR) PMID:32442396
- Tnks2 (tankyrase, TRF1-interacting ankyrin-related ADP-ribose polymerase 2): (TS03, RT-PCR) PMID:32442396
- Toe1 (target of EGR1, member 1 (nuclear)): (TS03, immunohistochemistry) PMID:36257135
- Trim43a: (TS03, RT-PCR) PMID:19703589
- Trim43b: (TS03, RT-PCR) PMID:19703589
- Trim43c: (TS03, RT-PCR) PMID:19703589
- Ttll1: (TS03, RT-PCR) PMID:29593216
- Ttll11: (TS03, RT-PCR) PMID:29593216
- Ttll13: (TS03, RT-PCR) PMID:29593216
- Ttll4: (TS03, RT-PCR) PMID:29593216
- Ttll5: (TS03, RT-PCR) PMID:29593216
- Ttll6: (TS03, RT-PCR) PMID:29593216
- Ttll7: (TS03, RT-PCR) PMID:29593216
- Ttll9: (TS03, RT-PCR) PMID:29593216
- Ube2i: (TS03, immunohistochemistry) PMID:15237213
- Ubtfl1: (TS03, immunohistochemistry) PMID:19915186
- Ugcg: (TS03, knock-in reporter) PMID:12417405
- Usp16: (TS03, immunohistochemistry) PMID:35640597; (TS03, western) PMID:35640597; 1 more
- Vcp: (TS03, immunohistochemistry) PMID:30476006
- Wapl: (TS03, immunohistochemistry) PMID:40804526
- Wdr74 (WD repeat domain 74): (TS03, immunohistochemistry) PMID:21799883
- Wee1: (TS03, RT-PCR) PMID:21454751
- Xist (inactive X specific transcripts): (TS03, RNA in situ) PMID:26511926
- Xpo1: (TS03, immunohistochemistry) PMID:15237213
- Yaf2: (TS03, immunohistochemistry) PMID:27081692
- Yap1: (TS03, immunohistochemistry) PMID:19289085
- Yes1: (TS03, immunohistochemistry) PMID:21901128
- Yy1: (TS03, immunohistochemistry) PMID:37532472
- Zbtb33: (TS03, RT-PCR) PMID:17005174
- Zfp42 (zinc finger protein 42): (TS03, immunohistochemistry) PMID:22897771; (TS03, RT-PCR) PMID:22897771
- Zfp868: (TS03, knock-in reporter) PMID:26142281
- Zfp979: (TS03, knock-in reporter) PMID:26142281
